Gene set: PMC9613661-41598 2022 22252 MOESM2 ESM.docx-7-Down Genes
Species: Homo sapiens
Database: Enrichr library Rummagene signatures
Study: PMC9613661
Set type: gene sets mined from supplementary tables of open-access papers
Resource: https://rummagene.com/

Labelled down (15):
TRIP13, PNMA2, LPAR3, OCLN, ZNF418, SACK1A, CTSB, TTC39B, AMFR, CYBRD1, OSBP2, MAOB, ANKRD34B, ZNF608, XK
